Compounds and their targets, Probes & Drugs
Organism: Homo sapiens
Each line gives the genes, then the name.

NQO1 (cellular pActivity 5.2) -> DQ
NQO1 (inhibitor) -> PD006250
NQO1 (inhibitor) -> DUROQUINONE
NQO1 (inhibitor; biochemical pActivity 5.77); EGFR (biochemical pActivity 7.4); ERBB2 (biochemical pActivity 7.46) -> GSK238063A
NQO1 (inhibitor; biochemical pActivity 5.81); GSK3B (biochemical pActivity 4.6); CDK4 (biochemical pActivity 6.4) -> GW708336X
NQO1 (inhibitor; biochemical pActivity 6.0); KDR (biochemical pActivity 6.22) -> GW701427A
NQO1 (inhibitor; biochemical pActivity 6.35) -> ES-936
NQO2 (biochemical pActivity 4.74); KDM4E (biochemical pActivity 4.5) -> PD179201
NQO2 (biochemical pActivity 4.89); MTNR1A (biochemical pActivity 9.7); MTNR1B (biochemical pActivity 9.66) -> Melatonin,2-Chloro
NQO2 (biochemical pActivity 4.97) -> PD182970
NQO2 (biochemical pActivity 4.97); CYP19A1 (biochemical pActivity 7.0) -> PD182443
NQO2 (biochemical pActivity 5.0); CYP19A1 (biochemical pActivity 4.73) -> PD182781
NQO2 (biochemical pActivity 5.01) -> NSC-676468
NQO2 (biochemical pActivity 5.02) -> NSC-665126
NQO2 (biochemical pActivity 5.03); CYP19A1 (biochemical pActivity 5.24) -> PD183062
NQO2 (biochemical pActivity 5.06) -> PD182813
NQO2 (biochemical pActivity 5.19) -> NSC-640559
NQO2 (biochemical pActivity 5.21) -> NSC-306843
NQO2 (biochemical pActivity 5.22) -> NSC-359466
NQO2 (biochemical pActivity 5.22) -> NSC-640556
NQO2 (biochemical pActivity 5.22); CYP19A1 (biochemical pActivity 4.83) -> PD182444
NQO2 (biochemical pActivity 5.24) -> NSC-640558
NQO2 (biochemical pActivity 5.24); CYP19A1 (biochemical pActivity 5.7) -> PD183315
NQO2 (biochemical pActivity 5.26) -> NSC-78021
NQO2 (biochemical pActivity 5.28) -> NSC-640566
NQO2 (biochemical pActivity 5.29) -> NSC-99495
NQO2 (biochemical pActivity 5.3) -> NSC-300853
NQO2 (biochemical pActivity 5.3) -> NSC-720622
NQO2 (biochemical pActivity 5.31) -> NSC640584
NQO2 (biochemical pActivity 5.42) -> NSC-640353
NQO2 (biochemical pActivity 5.46) -> NSC-649091
NQO2 (biochemical pActivity 5.48) -> NSC-115890
NQO2 (biochemical pActivity 5.5) -> NSC-640583
NQO2 (biochemical pActivity 5.54) -> NSC-677939
NQO2 (biochemical pActivity 5.57) -> NSC-204996
NQO2 (biochemical pActivity 5.68) -> NSC-78017
NQO2 (biochemical pActivity 5.68) -> NSC-86715
NQO2 (biochemical pActivity 5.7) -> NSC-180969
NQO2 (biochemical pActivity 5.72) -> NSC-238146
NQO2 (biochemical pActivity 5.72); CYP19A1 (biochemical pActivity 6.02) -> PD182812
